Compound: PD092202
Species: Homo sapiens
Database: Probes & Drugs

Targets (5):
- ADRA1A (adrenoceptor alpha 1A): cellular pActivity 8.52
- DRD2 (dopamine receptor D2): cellular pActivity 7.47
- HTR1A (5-hydroxytryptamine receptor 1A): biochemical pActivity 8.3
- HTR2A (5-hydroxytryptamine receptor 2A): cellular pActivity 11.0
- KCNH2 (potassium voltage-gated channel subfamily H member 2): cellular pActivity 6.79
